# Enzymopathy

Organism: Homo sapiens
Source: DisGeNET, curated associations
Class: Disease or Syndrome

Associated genes (11):
- G6PD (glucose-6-phosphate dehydrogenase): score 0.40; GENOMICS_ENGLAND; 2 papers
- TPI1 (triosephosphate isomerase 1): score 0.33; GENOMICS_ENGLAND; 2 papers
- GSS (glutathione synthetase): score 0.31; GENOMICS_ENGLAND; 2 papers
- ALDOA (aldolase, fructose-bisphosphate A): score 0.30; GENOMICS_ENGLAND; 2 papers
- ENO1 (enolase 1): score 0.30; GENOMICS_ENGLAND; 0 papers
- GCLC (glutamate-cysteine ligase catalytic subunit): score 0.30; GENOMICS_ENGLAND; 2 papers
- GSR (glutathione-disulfide reductase): score 0.30; GENOMICS_ENGLAND; 1 papers
- HK1 (hexokinase 1): score 0.30; GENOMICS_ENGLAND; 1 papers
- PKLR (pyruvate kinase L/R): score 0.30; GENOMICS_ENGLAND; 2 papers
- PRKG1 (protein kinase cGMP-dependent 1): score 0.30; GENOMICS_ENGLAND; 0 papers
- KIF23 (kinesin family member 23): score 0.30; GENOMICS_ENGLAND; 2 papers

UMLS: C0520572
